# rDNA heterochromatin

Organism: Schizosaccharomyces pombe
Source: Gene Ontology annotations
Aspect: cellular component
Evidence codes: EXP inferred from experiment; IBA biological aspect of ancestor; IDA direct assay; IEA electronic annotation

A region of heterochromatin located at the rDNA repeats in a chromosome.

Genes annotated directly (19):
- brc1 (BRCT domain protein Brc1): is active in, IDA (existence overlaps mitotic S phase) PMID:20661445
- clr1 (SHREC complex intermodule linker subunit Clr1): is active in, IDA PMID:17289569
- clr2 (SHREC complex subunit Clr2): is active in, IDA PMID:17289569; IBA
- clr3 (class 2 histone deacetylase Clr3): is active in, EXP (coincident with SO:0001637) PMID:16079916; IDA PMID:17289569
- cnd2 (condensin complex non-SMC subunit Cnd2): is active in, IDA PMID:21633354
- erh1 (protein erh1): is active in, IDA PMID:26942678
- hst2 (histone deacetylase, Sirtuin family, NAD-dependent Hst2): is active in, IDA PMID:17446861
- hst4 (histone deacetylase, Sirtuin family, NAD-dependent Hst4): is active in, IDA PMID:17446861
- hta1 (histone H2A alpha): is active in, IDA PMID:20661445 | located in, IEA
- hta2 (histone H2A beta): is active in, IDA PMID:20661445 | located in, IEA
- lem2 (LEM domain nuclear inner membrane protein Heh1/Lem2): is active in, IDA PMID:27451393
- mit1 (SHREC complex ATP-dependent chromatin remodeller Mit1): is active in, IDA PMID:17289569
- nse4 (non-structural maintenance of chromosome element 4): is active in, IDA PMID:26446992
- pfh1 (DNA repair and recombination protein): is active in, IDA (coincident with SO:0000003) PMID:27185885
- rad21 (mitotic cohesin complex non-SMC subunit Rad21): is active in, IDA (existence overlaps mitotic M phase) PMID:25847133
- raf2 (CLRC ubiquitin ligase complex subunit Raf2): is active in, IDA PMID:18345014
- reb1 (RNA polymerase I transcription termination factor/ RNA polymerase II transcription factor Reb1): is active in, EXP PMID:27035982
- rik1 (CLRC ubiquitin ligase complex WD repeat protein Rik1): is active in, IDA PMID:18345014
- sir2 (histone deacetylase, Sirtuin family, NAD-dependent Sir2): is active in, EXP (coincident with SO:0001637) PMID:16079916; IDA PMID:17446861

Identifier: GO:0033553
Synonyms: ribosomal DNA heterochromatin
Parent terms: is a heterochromatin
